Organism: Homo sapiens
Source: Gene Ontology annotations
Aspect: biological process
Evidence codes: IEA electronic annotation; ISS sequence or structural similarity

Genes annotated directly (1):
- KIF14 (kinesin family member 14): involved in, ISS; IEA

GO term: cerebellar granular layer structural organization
The process that contributes to the act of creating the structural organization of the cerebellar granule layer. This process pertains to the physical shaping of a rudimentary structure. The granular layer is the innermost layer of the cerebellar cortex. This layer contains densely packed small neurons, mostly granule cells. Some Golgi cells are found at the outer border. Granule neurons send parallel fibers to the upper molecular layer, where they synapse with Purkinje cell dendrites. Mossy fibers from the pontine nuclei in the white matter synapse with granule cell axons, Golgi cell axons and unipolar brush interneuron axons at cerebellar glomeruli in the granule cell layer.
Identifier: GO:0021685
Synonyms: cerebellar granular layer structural organisation
Parent terms: is a anatomical structure arrangement; part of cerebellar granular layer morphogenesis; part of cerebellar cortex structural organization
